Organism: Homo sapiens
Source: Alliance of Genome Resources disease annotations
Evidence codes: IAGP association of genotype and phenotype

Associated genes (1):
- SFXN4 (sideroflexin 4): implicated, IAGP

Disease: combined oxidative phosphorylation deficiency 18
A combined oxidative phosphorylation deficiency characterized by intrauterine growth retardation, hypotonia, visual impairment, speech delay, and lactic acidosis that has material basis in homozygous or compound heterozygous mutation in the SFXN4 gene on chromosome 10q26.11.
Identifier: DOID:0111484
Synonyms: COXPD18; growth and developmental delay-hypotonia-vision impairment-lactic acidosis syndrome; SFXN4-RELATED CONDITION
Parent terms: is a autosomal recessive disease; is a combined oxidative phosphorylation deficiency
